Organism: Macaca mulatta
Source: Gene Ontology annotations
Aspect: biological process
Evidence codes: IBA biological aspect of ancestor; IEA electronic annotation

Genes annotated directly (3):
- BICD1 (BICD cargo adaptor 1): involved in, IBA; IEA
- IFT54 (intraflagellar transport 54): involved in, IEA; IBA
- BICD2 (BICD cargo adaptor 2): involved in, IEA; IBA

Genes annotated directly: involved in, IEA (17):
- ATAT1 (alpha tubulin acetyltransferase 1)
- CAMSAP3 (calmodulin regulated spectrin associated protein family member 3)
- CDK5R1 (cyclin dependent kinase 5 regulatory subunit 1)
- CEP70 (centrosomal protein 70)
- CYLD (CYLD lysine 63 deubiquitinase)
- DIXDC1 (DIX domain containing 1)
- EFNA5 (ephrin A5)
- EPHA3 (EPH receptor A3)
- MARK2 (microtubule affinity regulating kinase 2)
- PAFAH1B1 (platelet activating factor acetylhydrolase 1b regulatory subunit 1)
- PRKAA1 (protein kinase AMP-activated catalytic subunit alpha 1)
- PRKAA2 (protein kinase AMP-activated catalytic subunit alpha 2)
- PRKACA (protein kinase cAMP-activated catalytic subunit alpha)
- RHOA (ras homolog family member A)
- ROCK1 (Rho associated coiled-coil containing protein kinase 1)
- TPPP (tubulin polymerization promoting protein)
- TRIM36 (tripartite motif containing 36)

Genes annotated directly: involved in, IBA (4):
CDK2AP2 MAP6 MAP6D1 MID1

Further genes annotated to more specific terms (107):
- PSRC1 (proline and serine rich coiled-coil 1)
- MAP4 (microtubule associated protein 4)
- MAPRE3 (microtubule associated protein RP/EB family member 3)
- GSK3B (glycogen synthase kinase 3 beta)
- NME7 (NME/NM23 family member 7)
- TOGARAM1 (TOG array regulator of axonemal microtubules 1)
- HDGFL3 (HDGF like 3)
- MAP2 (microtubule associated protein 2)
- GIT1 (GIT ArfGAP 1)
- ANKRD53 (ankyrin repeat domain 53)
- TM9SF1 (transmembrane 9 superfamily member 1)
- A0A5F8A6J7
- CHMP4A (charged multivesicular body protein 4A)
- PLK1 (polo like kinase 1)
- CHMP7 (charged multivesicular body protein 7)
- CLASP2 (cytoplasmic linker associated protein 2)
- SKA1 (spindle and kinetochore associated complex subunit 1)
- MAPRE2 (microtubule associated protein RP/EB family member 2)
- TACC3 (transforming acidic coiled-coil containing protein 3)
- LOC720054 (heat shock 70 kDa protein 1A)
- CLASP1 (cytoplasmic linker associated protein 1)
- FES (FES proto-oncogene, tyrosine kinase)
- CAMSAP2 (calmodulin regulated spectrin associated protein family member 2)
- SLAIN2 (SLAIN motif family member 2)
- CHMP6 (charged multivesicular body protein 6)
- CLIP1 (CAP-Gly domain containing linker protein 1)
- FSD1 (fibronectin type III and SPRY domain containing 1)
- SENP6 (SUMO specific peptidase 6)
- MAP9 (microtubule associated protein 9)
- TTBK2 (tau tubulin kinase 2)
- SPAST (spastin)
- CHMP4C (charged multivesicular body protein 4C)
- MAP1S (microtubule associated protein 1S)
- GAS2L1 (growth arrest specific 2 like 1)
- CKAP2 (cytoskeleton associated protein 2)
- NAV3 (neuron navigator 3)
- RNF4 (ring finger protein 4)
- RAE1 (ribonucleic acid export 1)
- MAPT (microtubule associated protein tau)
- CHMP1B (charged multivesicular body protein 1B)
- SKA3 (spindle and kinetochore associated complex subunit 3)
- STMN4 (stathmin 4)
- APC (APC regulator of WNT signaling pathway)
- STMND1 (stathmin domain containing 1)
- BORA (BORA aurora kinase A activator)
- DRG1 (developmentally regulated GTP binding protein 1)
- ARL2 (ADP ribosylation factor like GTPase 2)
- ABL1 (ABL proto-oncogene 1, non-receptor tyrosine kinase)
- CDH5 (cadherin 5)
- CLIP3 (CAP-Gly domain containing linker protein 3)
- A0A1D5QK65
- NAT9 (N-acetyltransferase 9)
- EML3 (EMAP like 3)
- MAP1A (microtubule associated protein 1A)
- CDK5RAP2 (CDK5 regulatory subunit associated protein 2)
- TPR (translocated promoter region, nuclear basket protein)
- SKA2 (spindle and kinetochore associated complex subunit 2)
- STMN1 (stathmin 1)
- CHMP4B (charged multivesicular body protein 4B)
- PAK1 (p21 (RAC1) activated kinase 1)
- SNCA (synuclein alpha)
- INPP5J (inositol polyphosphate-5-phosphatase J)
- HNRNPU (heterogeneous nuclear ribonucleoprotein U)
- STMN2 (stathmin 2)
- TUBB4A (tubulin beta 4A class IVa)
- CHMP2A (charged multivesicular body protein 2A)
- CAMSAP1 (calmodulin regulated spectrin associated protein 1)
- CKAP5 (cytoskeleton associated protein 5)
- CEP97 (centrosomal protein 97)
- FIGNL1 (fidgetin like 1)
- PRUNE1 (prune exopolyphosphatase 1)
- AURKB (aurora kinase B)
- NUP62 (nucleoporin 62)
- SPAG5 (sperm associated antigen 5)
- VPS4B (vacuolar protein sorting 4 homolog B)
- DCTN1 (dynactin subunit 1)
- CLTC (clathrin heavy chain)
- STMN3 (stathmin 3)
- AKAP9 (A-kinase anchoring protein 9)
- TPX2 (TPX2 microtubule nucleation factor)
- MECP2 (methyl-CpG binding protein 2)
- RCC1 (regulator of chromosome condensation 1)
- GAS2L2 (growth arrest specific 2 like 2)
- BMERB1 (bMERB domain containing 1)
- ARHGEF2 (Rho/Rac guanine nucleotide exchange factor 2)
- HERC1 (HECT and RLD domain containing E3 ubiquitin protein ligase family member 1)
- CHMP3 (charged multivesicular body protein 3)
- APC2 (APC regulator of WNT signaling pathway 2)
- CHMP2B (charged multivesicular body protein 2B)
- MAPK15 (mitogen-activated protein kinase 15)
- CCSAP (centriole, cilia and spindle associated protein)
- DYNC1H1 (dynein cytoplasmic 1 heavy chain 1)
- NUMA1 (nuclear mitotic apparatus protein 1)
- TBCD (tubulin folding cofactor D)
- MAP1B (microtubule associated protein 1B)
- KATNB1 (katanin regulatory subunit B1)
- TAOK1 (TAO kinase 1)
- CHMP5 (charged multivesicular body protein 5)
- GBA2 (glucosylceramidase beta 2)
- RPS3 (ribosomal protein S3)
- MAPRE1 (microtubule associated protein RP/EB family member 1)
- SLAIN1 (SLAIN motif family member 1)
- KIF21A (kinesin family member 21A)
- ATXN7 (ataxin 7)
- GNAI1 (G protein subunit alpha i1)
- CIB1 (calcium and integrin binding 1)
- GPSM2 (G protein signaling modulator 2)

GO term: regulation of microtubule cytoskeleton organization
Any process that modulates the frequency, rate or extent of the formation, arrangement of constituent parts, or disassembly of cytoskeletal structures comprising microtubules and their associated proteins.
Identifier: GO:0070507
Synonyms: regulation of microtubule cytoskeleton organisation; regulation of microtubule dynamics
Parent terms: is a regulation of microtubule-based process; is a regulation of cytoskeleton organization
Regulates: regulates microtubule cytoskeleton organization
Child terms with annotated genes: regulation of microtubule polymerization or depolymerization (71); regulation of spindle organization (43); regulation of microtubule anchoring at centrosome (1)
